# Dlg2

Organism: Mus musculus
Source: miEAA, miRTarBase mature

microRNAs (4):
- mmu-miR-26a-5p
- mmu-miR-340-5p
- mmu-miR-758-3p
- mmu-miR-425-5p
